Organism: Homo sapiens
Source: Harmonizome dataset TargetScan Predicted Nonconserved microRNA Targets
Set type: microRNA
Association: target gene-microRNA associations predicted using nonconserved miRNA seed sequences
Measurement: association by computational motif search

Genes (375):
MAMDC2, PTCD3, CYB561D1, NAE1, LYPLAL1, LDHA, ZNF317, COL4A1, CDK5RAP1, SLC9B2, TIGAR, CCDC181, AGA, ZNHIT6, MGAT4A, CNNM3, TNFSF10, MTAP, TBC1D8B, HSPA8, MASP1, LRP10, SYTL4, MEFV, CD200R1,
UBL4B, LOC554223, SLC16A8, LRRC57, UCP3, MTRNR2L6, ARMC10, APOC3, AKIRIN1, ARHGAP28, TFG, LPAR4, SPCS3, SNRPD1, PURG, TEPSIN, TIMM10B, HLA-DQA1, MAP3K7, NARS1, LY86, TMEM139, NKAP, PNP, MRPS25,
MIGA1, GRK3, FNDC4, ADCY7, TRAFD1, TNK1, CCNE2, KIRREL3, CASR, GDPD2, CCDC80, NECAP1, EIF3C, RNF212, ACACB, MFAP3L, GSKIP, PCM1, ACSBG1, SLC66A1LP, REC8, SGK2, CCDC148, LRIT1, KMT5C,
CD209, RPUSD4, ABCF2, IL36RN, INCENP, ZNF177, GABRA1, FAM120AOS, EIF3CL, RPRM, MGST2, CPE, SIRT5, FRS2, SLC18A1, LCE6A, MVB12B, ZNF559-ZNF177, HDAC2, CPXM2, ARLN, IFNGR2, DNAJC24, CDIPT, HABP4,
ALK, IL33, ZC3HAV1L, USH2A, CCNP, SVIL, EXOC3-AS1, GLTP, TRIM6, NDST3, PDLIM3, APLF, FOXL2NB, ADIG, FOXN1, FGFR4, RBM47, NKPD1, VPS13B, CYREN, PDK3, HEMK2, CASQ2, AHSA1, PTCD2,
APOA4, CASK, SYT6, SMURF1, NIPSNAP2, CD276, MRPS2, ELMOD3, ZBTB41, ATOX1, NPM1, PLEKHA3, KIF12, ELOVL7, MAPKAPK5, FAM222B, AGO2, LIN7C, RAB11FIP2, OLR1, PLEKHA7, ALDH3B2, ERI2, ASB5, HAL,
ALDH2, CCDC137, TNFRSF19, CLTB, FKBP1B, TKTL1, POPDC1, SLC39A8, RBM15, ALDH3A2, TYW2, TTI2, VPS41, PLEKHG7, BORCS5, ZNF33B, ALDOB, COXFA4, RNF128, TOX4, HGF, ARL2, TYW3, RALGAPA1, WDR43,
AQP6, ACTR3B, MRPS23, ANAPC13, AHCTF1, LMO7, KYNU, AK5, PRPSAP1, MED7, ZFP1, GOLGA8B, GOLGA8A, AMACR, RAB8A, SCUBE2, GATD1, NEIL2, AK3, WARS1, RTL5, ZNF74, TAFA3, SMC2, ELAPOR2,
VPREB1, LAMP2, SLC7A3, STK33, NT5C3B, IPO11, GFPT1, CTNND1, GABRG2, GSDMD, SP100, SULF1, LOC100506422, CRYBG1, IRF8, SLC25A44, IL40, ZNF436, CAAP1, PIP5K1B, TMPRSS3, GCLC, IDH3A, PLAGL1, ESRRB,
CNOT11, PLEKHG2, PDE4A, SOWAHB, POLR1F, NFYC, GPAT2, SLC44A5, XPO4, TRIB1, CCL19, EIF5B, ZNF766, WHAMM, ACBD5, ATF6, TLK2, ARL11, BIRC5, IPO9, TM9SF4, UBE2J1, OPALIN, LAGE3, MRPS18A,
KIAA0319L, CALML4, YRDC, BID, MAX, DHRSX, USP24, SNX18, HDAC11, GSS, C19orf47, MYO3B, CTH, DSEL, ZNF572, TMTC4, FXN, FREM2, CES5A, DDI1, PLEKHA8, MTRES1, LRCH4, GALNT13, MTCL1,
CC2D2B, SDCBP, TEX15, SH2D4A, BTLA, VPS11, ADORA2B, FAM13B, INTS14, FZD10, PLG, GTF3C4, VSIG10, PPP1R14C, VGLL1, IFRD1, GFER, CLOCK, CHST9, TRIM32, SNRPD3, PEX12, ITPRIP, BAG3, MTG1,
KIF2A, NUDCD3, MAP7D2, MPP2, GALNT7, BLOC1S4, CNDP1, RTL3, ZNF561-AS1, PLXDC2, SLC67A2, TIMM9, TRIM44, TSC22D1, ZSCAN25, TMEM168, CWC25, TRAF5, CAVIN4, GPM6B, TCHH, IQCE, MUC20, ADAT2, PTPN20,
USP6NL, PDZK1, TRIM23, TM2D2, RAB11FIP5, UBR3, WEE1, E2F3, RARRES2, SREK1IP1, MYCBP, VIT, NMD3, SLC13A1, SCARA3, TSPAN18, MLH3, KRTAP26-1, CIMAP3, MTM1, ELOVL5, TMEM253, TTPA, SPP2, TAF7,
TPM3, MLPH, ADRA2A, RBBP9, TRAPPC6A, CD58, TMEM185A, ZNF768, KIF1C, RMP64, LSG1, CD164, RPAP3, WARS2, MUS81, CHRNB3, ATP5MC3, SPG7, DIDO1, SFT2D3, WBP11, SRSF9, UBA52, MIR1-1HG, HBP1

Set: hsa-miR-646
microRNA 646. microRNAs (miRNAs) are short (20-24 nt) non-coding RNAs that are involved in post-transcriptional regulation of gene expression in multicellular organisms by affecting both the stability and translation of mRNAs. miRNAs are transcribed by RNA polymerase II as part of capped and polyadenylated primary transcripts (pri-miRNAs) that can be either protein-coding or non-coding. The primary transcript is cleaved by the Drosha ribonuclease III enzyme to produce an approximately 70-nt stem-loop precursor miRNA (pre-miRNA), which is further cleaved by the cytoplasmic Dicer ribonuclease to generate the mature miRNA and antisense miRNA star (miRNA*) products. The mature miRNA is incorporated into a RNA-induced silencing complex (RISC), which recognizes target mRNAs through imperfect base pairing with the miRNA and most commonly results in translational inhibition or destabilization of the target mRNA. The RefSeq represents the predicted microRNA stem-loop. [provided by RefSeq, Sep 2009] (NCBI Entrez Gene Database, 693231)
Link: http://www.targetscan.org/cgi-bin/targetscan/vert_70/targetscan.cgi?mirg=hsa-miR-646
